Gene list: age associated fluorescence increased WBPhenotype:0000467
Species: Caenorhabditis elegans
Database: WormEnrichr library Phenotypes WormBase 2018
Set type: genes associated with a phenotype

Genes (96):
- M57.2 (Geranylgeranyl transferase type-2 subunit alpha;Protein geranylgeranyltransferase type II)
- sdc-2 (Sex determination and dosage compensation protein sdc-2)
- oxy-4 (putative cytosolic Fe-S cluster assembly factor oxy-4)
- nstp-3 (UDP-galactose transporter)
- ccnk-1 (Cyclin-like domain-containing protein)
- cel-1 (mRNA guanylyltransferase)
- F40C5.2 (UBC core domain-containing protein)
- bus-4 (N-acetylgalactosaminide beta-1,3-galactosyltransferase)
- Y39C12A.2 (pseudo)
- hgap-2 (Ral GTPase-activating protein subunit alpha/beta N-terminal domain-containing protein;Rap-GAP domain-containing protein)
- F33H2.8 (TPT domain-containing protein)
- lmn-1 (Lamin-1)
- lin-40 (DIOX_N domain-containing protein;ELM2 domain-containing protein)
- mgrn-1 (RING-type E3 ubiquitin transferase)
- let-653 (Protein let-653)
- daf-16 (Forkhead box protein O)
- lbp-9 (Cytosolic fatty-acid binding proteins domain-containing protein;Fatty acid-binding protein homolog 9)
- top-1 (DNA topoisomerase 1)
- prdx-2 (Peroxiredoxin prdx-2)
- lbp-6 (Fatty acid-binding protein homolog 6)
- glf-1 (Amine oxidase domain-containing protein)
- mlt-3 (SAM domain-containing protein)
- mdt-15 (Mediator of RNA polymerase II transcription subunit 15)
- Y61A9LA.12 (uncharacterized protein)
- F37C4.4 (MARVEL domain-containing protein;Transmembrane protein 196)
- T19B10.2 (DUF19 domain-containing protein)
- npp-2 (Nuclear pore complex protein Nup85)
- ubh-1 (Ubiquitin carboxyl-terminal hydrolase)
- vps-32.2 (pseudo)
- cyp-42A1 (Cytochrome P450 4V2)
- cbp-1 (Protein cbp-1)
- lbp-4 (Fatty acid-binding protein homolog 4)
- vps-36 (Vacuolar protein-sorting-associated protein 36)
- algn-2 (Alpha-1,3/1,6-mannosyltransferase ALG2)
- vps-22 (Vacuolar-sorting protein SNF8)
- hsf-1 (Heat shock transcription factor hsf-1)
- ints-1 (Integrator complex subunit 1 RPB2-binding domain-containing protein)
- mboa-1 (O-acyltransferase)
- alg-2 (Protein argonaute-1)
- agmo-1 (Alkylglycerol monooxygenase)
- npl-4.1 (Nuclear protein localization protein 4 homolog 1)
- mxl-2 (Max-like protein homolog 2)
- prdx-3 (putative peroxiredoxin prdx-3)
- smn-1 (Tudor domain-containing protein)
- spl-1 (Sphingosine-1-phosphate lyase)
- Y47H9C.9 (Zinc finger PHD-type domain-containing protein)
- cit-1.2 (Cyclin-T1.2)
- cua-1 (P-type Cu(+) transporter)
- ccr-4 (poly(A)-specific ribonuclease)
- npl-4.2 (Nuclear protein localization protein 4 homolog 2)
- usp-48 (Ubiquitin carboxyl-terminal hydrolase usp-48)
- ulp-1 (Sentrin-specific protease)
- vrk-1 (Serine/threonine-protein kinase VRK1)
- F52C6.2 (Ubiquitin-like domain-containing protein)
- C26B9.3 (uncharacterized protein)
- bus-8A (Ovule protein)
- F40G12.7 (KLRAQ domain-containing protein)
- aakb-1 (5'-AMP-activated protein kinase subunit beta-1)
- rhi-1 (putative rho GDP-dissociation inhibitor)
- rif-1.2 (BRCT domain-containing protein)
- C14A4.9 (C6 domain-containing protein)
- vps-33.1 (Vacuolar protein sorting-associated protein 33A)
- lpr-5 (Lipocalin domain-containing protein)
- R12B2.13 (uncharacterized protein)
- C40H5.8 (pseudo)
- let-522 (uncharacterized protein)
- cdgs-1 (Phosphatidate cytidylyltransferase)
- lsm-7 (U6 snRNA-associated Sm-like protein LSm7)
- hif-1 (Hypoxia-inducible factor 1;PAS domain-containing protein)
- aakb-2 (Association with the SNF1 complex (ASC) domain-containing protein)
- gtf-2F1 (Transcription initiation factor IIF subunit alpha)
- ptr-23 (SSD domain-containing protein)
- hpo-31 (CCA tRNA nucleotidyltransferase 1, mitochondrial)
- sacm-1L (Phosphatidylinositol-3-phosphatase SAC1)
- smk-1 (Serine/threonine-protein phosphatase 4 regulatory subunit 3-like central domain-containing protein)
- hsp-6 (Heat shock protein hsp-6)
- Y61A9LA.5 (pseudo)
- vps-16 (Vacuolar protein sorting-associated protein 16 homolog)
- acs-20 (long-chain-fatty-acid--CoA ligase)
- his-71 (Histone H3.3 type 1)
- rsr-2 (SRRM2 protein homolog rsr-2)
- mev-1 (Succinate dehydrogenase cytochrome b560 subunit, mitochondrial)
- hpk-1 (Homeodomain-interacting protein kinase 1)
- cbp-3 (histone acetyltransferase)
- wwp-1 (E3 ubiquitin-protein ligase wwp-1)
- mvk-1 (GHMP kinase C-terminal domain-containing protein)
- T26G10.7 (pseudo)
- aak-2 (5'-AMP-activated protein kinase catalytic subunit alpha-2)
- R12B2.6 (uncharacterized protein)
- bud-31 (Protein BUD31 homolog)
- bus-8
- ufd-1 (Ubiquitin fusion degradation protein 1 homolog)
- C34C12.1 (Autophagy-related protein 14)
- arl-8 (ADP-ribosylation factor-like protein 8B)
- mcm-2 (DNA replication licensing factor MCM2)
- hpo-41 (pseudo)
